RNA polymerase I general transcription initiation factor activity
Rattus norvegicus, Gene Ontology annotations

A general transcription initiation factor activity that contributes to transcription start site selection and transcription initiation of genes transcribed by RNA polymerase I. Factors required for RNA polymerase I transcription initiation include upstream activation factor (UAF), core factor (CF), TATA binding protein (TBP) and RRN3. In all species characterized, RNA polymerase I transcribes a large polycistronic transcript that is processed into several mature rRNAs (3 or 4 depending on the species), including the large subunit rRNA (28S in humans), the small subunit rRNA (18S in humans), as well as one or two additional smaller rRNAs (the 5.8S rRNA in humans). In most species, this large rRNA transcript is the sole product of RNA polymerase I. However there are rare exceptions, such as Trypanosoma brucei, where RNA polymerase I also transcribes certain mRNAs.

Identifier: GO:0001181
Synonyms: general RNA polymerase I transcription factor activity; RNA polymerase I transcription general initiation factor activity
Parent terms: is a general transcription initiation factor activity
Aspect: molecular function
Evidence codes: IBA biological aspect of ancestor; IEA electronic annotation; ISO sequence orthology

Genes annotated directly (5):
- Ubtf (upstream binding transcription factor): enables, IBA; IEA; ISO
- Taf1 (TATA-box binding protein associated factor 1): enables, ISO
- Ubtfl2 (upstream binding transcription factor like 2): enables, IBA
- Taf1c (TATA-box binding protein associated factor, RNA polymerase 1 subunit C): enables, IEA; ISO
- Rrn3 (RNA polymerase I transcription factor RRN3): contributes to, IBA | enables, IEA; ISO
